Pathway: Succinyl-CoA Biosynthesis
Species: Rattus norvegicus
Database: Reactome, Enrichment Map gene sets
Identifier: R-RNO-9853506.1
Note: members projected from human orthologs

Genes (5):
AC132020.1 Dld Dlst Kgd4 Ogdh
